PMC6472943-mmc3.xlsx-Common DEG UP Br TAM En TAM-Table S2 Related To Figure 2
Homo sapiens, Enrichr library Rummagene signatures

Study: PMC6472943
Set type: gene sets mined from supplementary tables of open-access papers
Resource: https://rummagene.com/

Labelled up (16):
- ANKRD22 (ankyrin repeat domain 22)
- CAPG (capping actin protein, gelsolin like)
- CCL2 (C-C motif chemokine ligand 2)
- FBP1 (fructose-bisphosphatase 1)
- FHL3 (four and a half LIM domains 3)
- FN1 (fibronectin 1)
- IL21R (interleukin 21 receptor)
- LGALS1 (galectin 1)
- LSP1 (lymphocyte specific protein 1)
- NTSR1 (neurotensin receptor 1)
- PDLIM7 (PDZ and LIM domain 7)
- PSMB9 (proteasome 20S subunit beta 9)
- SEMA3C (semaphorin 3C)
- SERPINA1 (serpin family A member 1)
- SLC25A37 (solute carrier family 25 member 37)
- SPP1 (secreted phosphoprotein 1)
